# Retinal pigment epithelial mottling

Organism: Homo sapiens
Source: Human Phenotype Ontology gene annotations

Mottling (spots or blotches of different shades) of the retinal pigment epithelium, i.e., localized or generalized fundus pigment granularity associated with processes at the level of the retinal pigment epithelium.

Genes with this phenotype in their diseases (50):
- ABCA4 (ATP binding cassette subfamily A member 4): Stargardt disease (ORPHA:827, very frequent)
- ALDH6A1 (aldehyde dehydrogenase 6 family member A1): methylmalonate semialdehyde dehydrogenase deficiency (OMIM:614105, 1/1)
- ALMS1 (ALMS1 centrosome and basal body associated protein): Severe early-childhood-onset retinal dystrophy (ORPHA:364055, frequent)
- ATF6 (activating transcription factor 6): Achromatopsia (ORPHA:49382, occasional)
- CABP4 (calcium binding protein 4): Severe early-childhood-onset retinal dystrophy (ORPHA:364055, frequent)
- CACNA2D4 (calcium voltage-gated channel auxiliary subunit alpha2delta 4): retinal cone dystrophy 4 (OMIM:610478)
- CFAP410 (cilia and flagella associated protein 410): Retinal Dystrophy with or without Macular Staphyloma (OMIM:617547, 3/3)
- CHM (CHM Rab escort protein): choroideremia (OMIM:303100, 1/6)
- CLCN3 (Cl-/H+ antiporter 3): neurodevelopmental disorder with seizures and brain abnormalities (OMIM:619517, 2/2)
- CNGA3 (cyclic nucleotide gated channel subunit alpha 3): Achromatopsia (ORPHA:49382, occasional)
- CNGB3 (cyclic nucleotide gated channel subunit beta 3): Achromatopsia (ORPHA:49382, occasional); Stargardt disease (ORPHA:827, very frequent)
- CNNM4 (cyclin and CBS domain divalent metal cation transport mediator 4): Jalili syndrome (OMIM:217080, 2/6)
- CTNS (cystinosin, lysosomal cystine transporter): nephropathic cystinosis (OMIM:219800); juvenile nephropathic cystinosis (OMIM:219900)
- CYP4V2 (cytochrome P450 family 4 subfamily V member 2): Bietti crystalline dystrophy (ORPHA:41751, occasional)
- DHX16 (DEAH-box helicase 16): neuromuscular disease and ocular or auditory anomalies with or without seizures (OMIM:618733, 1/4)
- ELOVL4 (ELOVL fatty acid elongase 4): Stargardt disease (ORPHA:827, very frequent)
- ERCC8 (ERCC excision repair 8, CSA ubiquitin ligase complex subunit): Cockayne syndrome type 1 (OMIM:216400, 17/18)
- FDXR (ferredoxin reductase): multiple mitochondrial dysfunctions syndrome 9B (OMIM:620887, 5/5)
- GNAT2 (G protein subunit alpha transducin 2): Achromatopsia (ORPHA:49382, occasional)
- GPR143 (G protein-coupled receptor 143): nystagmus 6, congenital, X-linked (OMIM:300814, 4/6)
- GUCA1A (guanylate cyclase activator 1A): Central areolar choroidal dystrophy (ORPHA:75377, occasional)
- GUCY2D (guanylate cyclase 2D, retinal): Central areolar choroidal dystrophy (ORPHA:75377, occasional)
- IFT52 (intraflagellar transport 52): short-rib thoracic dysplasia 16 with or without polydactyly (OMIM:617102, 1/1)
- KCNJ13 (potassium inwardly rectifying channel subfamily J member 13): Severe early-childhood-onset retinal dystrophy (ORPHA:364055, frequent)
- LCA5 (lebercilin LCA5): Severe early-childhood-onset retinal dystrophy (ORPHA:364055, frequent)
- LRAT (lecithin retinol acyltransferase): Severe early-childhood-onset retinal dystrophy (ORPHA:364055, frequent)
- MT-ATP6 (mitochondrially encoded ATP synthase 6): NARP syndrome (ORPHA:644, frequent); NARP syndrome (OMIM:551500)
- NBN (nibrin): Nijmegen breakage syndrome (OMIM:251260, 2/11)
- NMNAT1 (nicotinamide nucleotide adenylyltransferase 1): Leber congenital amaurosis 9 (OMIM:608553, 4/11)
- OTX2 (orthodenticle homeobox 2): Severe early-childhood-onset retinal dystrophy (ORPHA:364055, frequent)
- PDE6C (phosphodiesterase 6C): Achromatopsia (ORPHA:49382, occasional)
- PDE6H (phosphodiesterase 6H): Achromatopsia (ORPHA:49382, occasional)
- PEX1 (peroxisomal biogenesis factor 1): Heimler syndrome 1 (OMIM:234580, 7/12)
- PISD (phosphatidylserine decarboxylase): Liberfarb syndrome (OMIM:618889)
- PITPNM3 (PITPNM family member 3): cone-rod dystrophy 5 (OMIM:600977)
- POLG (DNA polymerase gamma, catalytic subunit): sensory ataxic neuropathy, dysarthria, and ophthalmoparesis (OMIM:607459, 1/7)
- PROM1 (prominin 1): Stargardt disease (ORPHA:827, very frequent)
- PRPH2 (peripherin 2): Stargardt disease (ORPHA:827, very frequent); Retinitis punctata albescens (ORPHA:52427, frequent); Severe early-childhood-onset retinal dystrophy (ORPHA:364055, frequent); 1 more
- RDH5 (retinol dehydrogenase 5): Retinitis punctata albescens (ORPHA:52427, frequent)
- RHO (rhodopsin): Retinitis punctata albescens (ORPHA:52427, frequent)
- RLBP1 (retinaldehyde binding protein 1): Retinitis punctata albescens (ORPHA:52427, frequent); Bothnia retinal dystrophy (ORPHA:85128, frequent)
- RPE65 (retinoid isomerohydrolase RPE65): Severe early-childhood-onset retinal dystrophy (ORPHA:364055, frequent)
- RPGR (retinitis pigmentosa GTPase regulator): Achromatopsia (ORPHA:49382, occasional); X-linked cone-rod dystrophy 1 (OMIM:304020)
- RPGRIP1 (RPGR interacting protein 1): Leber congenital amaurosis 6 (OMIM:613826, 33/46)
- SELENOI (selenoprotein I): Autosomal recessive complex spastic paraplegia due to Kennedy pathway dysfunction (ORPHA:506353, obligate)
- SLC6A6 (solute carrier family 6 member 6): hypotaurinemic retinal degeneration and cardiomyopathy (OMIM:145350, 1/2)
- SPATA7 (spermatogenesis associated 7): Severe early-childhood-onset retinal dystrophy (ORPHA:364055, frequent)
- TUBB4B (tubulin beta 4B class IVb): Leber congenital amaurosis with early-onset deafness (OMIM:617879, 2/6)
- TWNK (twinkle mtDNA helicase): sensory ataxic neuropathy, dysarthria, and ophthalmoparesis (OMIM:607459, 1/7)
- VPS41 (VPS41 subunit of HOPS complex): spinocerebellar ataxia, autosomal recessive 29 (OMIM:619389, 1/6)

Further genes annotated to more specific terms (3):
- CFI (complement factor I)
- CFH (complement factor H)
- EFEMP1 (EGF-like fibulin extracellular matrix protein 1)

Identifier: HP:0007814
Synonyms: Focal hypopigmentation of the retinal pigment epithelium; Retinal pigment epithelium irregularity; RPE irregularity; RPE mottling; Salt and pepper retinal pigmentation; Salt and pepper retinopathy
Parent terms: is a Abnormal retinal pigmentation
Child terms with annotated genes: Granular macular appearance (14)
